Organism: Mus musculus
Source: singleCellBase
Tissue: Vagal Sensory Neurons

Markers, PMID 31730854 (4):
Nefm, Nefl, Tubb3, Snap25

Markers, PMID 31730854 (4):
Nefl, Nefm, Snap25, Tubb3

Cell type: Neural cells, Vagal Sensory Neurons
Subtypes: Neurons
Papers: Genetic Identification of Vagal Sensory Neurons That Control Feeding
